CTSG (Homo sapiens): relations recorded in curated interaction databases

CTSG interacts with A2M (IntAct) [PMID 17174955]; ACE2 (IntAct) [PMID 33748632]; ACTB (IntAct) [PMID 17174955]; ADAM21 (BioGRID) [PMID 33961781]; ADAMTS7 (BioGRID) [PMID 33961781]; AGPAT1 (BioGRID) [PMID 33961781]; AGT (HPRD) [PMID 10899625]; ALPP (IntAct) [PMID 17174955]; APOD (IntAct) [PMID 17174955]; ARL8B (IntAct) [PMID 17174955]; ASAH1 (IntAct) [PMID 17174955]; ATP5F1A (IntAct) [PMID 17174955]; ATP5F1B (IntAct) [PMID 17174955]; ATP6V0D1 (IntAct) [PMID 17174955]; ATP6V1A (IntAct) [PMID 17174955]; ATP6V1B2 (IntAct) [PMID 17174955]; AZU1 (IntAct) [PMID 17174955]; BIRC6 (BIND) [PMID 15200957]; C3 (IntAct/HPRD) [PMID 1861080, 24355864]; CACNA2D2 (BioGRID) [PMID 33961781]; CAMP (HPRD) [PMID 11389039]; CAPN6 (IntAct) [PMID 17174955]; CASP7 (BIND/HPRD) [PMID 15650747]; CCR1 (BioGRID) [PMID 33961781]; CD177 (IntAct) [PMID 21193407].
CTSG interacts with CELSR1 (BioGRID) [PMID 33961781]; CFP (IntAct) [PMID 24355864]; CHRNA5 (BioGRID) [PMID 33961781]; CKMT1A (IntAct) [PMID 17174955]; CKMT1B (IntAct) [PMID 17174955]; CLSTN3 (BioGRID) [PMID 33961781]; COL6A2 (BioGRID) [PMID 33961781]; CXCL12 (HPRD) [PMID 11241273]; CXCR4 (HPRD) [PMID 12531874]; CYP11A1 (IntAct) [PMID 17174955]; CYP19A1 (IntAct) [PMID 17174955]; CYP3A43 (BioGRID) [PMID 33961781]; CYSRT1 (IntAct/BioGRID) [PMID 32296183]; DCPS (BioGRID) [PMID 29478914]; DDOST (IntAct) [PMID 17174955]; DLST (IntAct) [PMID 17174955]; DNAJA3 (BioGRID) [PMID 33961781]; EGFL8 (BioGRID) [PMID 33961781]; ELOA2 (BioGRID) [PMID 33961781]; ERBIN (BioGRID) [PMID 15123239]; F2R (HPRD) [PMID 10978167]; F2RL1 (HPRD) [PMID 10978167]; F2RL2 (HPRD) [PMID 11307827]; F5 (HPRD) [PMID 9718313]; FGFR1 (BioGRID) [PMID 33961781].
CTSG interacts with FRAS1 (BioGRID) [PMID 33961781]; FREM2 (IntAct/BioGRID) [PMID 26186194, 28514442]; FUT11 (BioGRID) [PMID 33961781]; GAPDH (IntAct) [PMID 17174955]; GBA1 (IntAct) [PMID 17174955]; GLB1 (IntAct) [PMID 17174955]; GNG8 (BioGRID) [PMID 33961781]; GOLGA8A (BioGRID) [PMID 33961781]; GP1BA (HPRD) [PMID 8400294]; GPRASP2 (IntAct/BioGRID) [PMID 26186194, 28514442, 33961781]; GSK3B (IntAct/BioGRID) [PMID 30824926]; GUSB (IntAct) [PMID 17174955]; HBB (BioGRID) [PMID 33961781]; HFE (BioGRID) [PMID 33961781]; HS1BP3 (BioGRID) [PMID 33961781]; HSPA5 (IntAct/BioGRID) [PMID 17174955, 33961781]; HSPD1 (IntAct) [PMID 17174955]; ICE2 (IntAct/BioGRID) [PMID 26186194, 28514442, 33961781]; IGFBP3 (HPRD) [PMID 10512690]; IRAK2 (IntAct/BioGRID) [PMID 32707033]; ITGA2B (HPRD) [PMID 8400294]; ITGB3 (HPRD) [PMID 8400294]; KBTBD6 (BioGRID) [PMID 33961781]; KBTBD7 (BioGRID) [PMID 33961781]; KLK10 (BioGRID) [PMID 33961781].
CTSG interacts with KNG1 (HPRD) [PMID 11920276]; KPNA4 (IntAct) [PMID 22810585]; KRT31 (IntAct/BioGRID) [PMID 25416956]; LDLR (BioGRID) [PMID 33961781]; LRP1 (BIND/HPRD) [PMID 15131125]; LRP6 (BioGRID) [PMID 33961781]; LRRC17 (BioGRID) [PMID 33961781]; MAEA (BioGRID) [PMID 33961781]; MANBA (BioGRID) [PMID 33961781]; MAOA (IntAct) [PMID 17174955]; MPO (IntAct) [PMID 17174955]; MRC2 (BioGRID) [PMID 33961781]; NAGA (BioGRID) [PMID 33961781]; NOTCH2NLA (IntAct/BioGRID) [PMID 25416956]; OCRL (IntAct/BioGRID) [PMID 32203420]; PARP1 (BioGRID/HPRD) [PMID 11536009]; PASK (BioGRID) [PMID 33961781]; PICK1 (IntAct/BioGRID) [PMID 32296183]; PPBP (HPRD) [PMID 1387511]; PPP6R1 (BioGRID) [PMID 33961781]; PPP6R3 (BioGRID) [PMID 33961781]; PRKX (BioGRID) [PMID 33961781]; PRTN3 (IntAct) [PMID 17174955]; PSME3IP1 (BioGRID) [PMID 33961781]; PSMG3 (IntAct/BioGRID) [PMID 28514442].
CTSG interacts with RAD21 (BioGRID) [PMID 22145905]; RANBP9 (BioGRID) [PMID 35833506]; RHBDD1 (BioGRID) [PMID 33961781]; RPS27A (IntAct/BioGRID) [PMID 26186194, 28514442, 33961781]; SCARB2 (IntAct) [PMID 17174955]; SDC1 (BioGRID/HPRD) [PMID 9565572]; SDF2L1 (BioGRID) [PMID 33961781]; SELPLG (HPRD) [PMID 11520793]; SERPINA1 (BIND/HPRD) [PMID 15131125]; SERPINA3 (BIND/BioGRID/HPRD) [PMID 10512690, 15131125, 33961781]; SERPINB13 (HPRD) [PMID 12504904]; SERPINB4 (BioGRID) [PMID 12949073]; SERPIND1 (HPRD) [PMID 2318847]; SLC25A5 (IntAct) [PMID 17174955]; SLC25A6 (IntAct) [PMID 17174955]; SMIM8 (BioGRID) [PMID 33961781]; SORL1 (BioGRID) [PMID 33961781]; STS (IntAct) [PMID 17174955]; TCF25 (IntAct/BioGRID) [PMID 26186194, 28514442, 33961781]; TEX14 (IntAct/BioGRID) [PMID 32707033]; THBS1 (HPRD) [PMID 8408036]; TPP1 (IntAct) [PMID 17174955]; TUBA1A (BioGRID) [PMID 33961781]; TUBB (BioGRID) [PMID 33961781]; TUBB8 (BioGRID) [PMID 33961781].
CTSG interacts with ULK1 (IntAct/BioGRID) [PMID 32707033]; VCAM1 (HPRD) [PMID 11520773]; VDAC1 (IntAct) [PMID 17174955]; VWDE (BioGRID) [PMID 33961781]; WIZ (IntAct/BioGRID) [PMID 26186194, 28514442, 33961781]; YTHDF1 (IntAct/BioGRID) [PMID 26186194, 28514442, 33961781].
CTSG is in a complex with SERPINA1 (CORUM) [PMID 15131125]; SERPINA3 (CORUM) [PMID 15131125].